Gene class: Elevated expression in Ductal cells (cell type group) (part 1 of 2)
Species: Homo sapiens
Database: Human Protein Atlas

Genes (1051):
- A1CF: (cell type enhanced, 254.2 nCPM)
- A4GALT: (cell type enhanced, 33.9 nCPM)
- AATF: (cell type enhanced, 107.9 nCPM)
- ABCC1: (cell type enhanced, 104.3 nCPM)
- ABCC4: (cell type enhanced, 1141.0 nCPM)
- ABO: (group enriched, 120.0 nCPM)
- ABTB2: (cell type enhanced, 1082.9 nCPM)
- AC011043.1: (cell type enhanced, 29.1 nCPM)
- ACACA: (cell type enhanced, 211.1 nCPM)
- ACOT4: (cell type enhanced, 2.0 nCPM)
- ACTN4: (cell type enhanced, 376.3 nCPM)
- ACTR3C: (cell type enhanced, 192.7 nCPM)
- ACY3: (cell type enhanced, 62.7 nCPM)
- ADAM22: (cell type enhanced, 211.2 nCPM)
- ADAMTS13: (cell type enhanced, 10.4 nCPM)
- ADAMTS16: (cell type enhanced, 450.9 nCPM)
- ADCY8: (cell type enhanced, 285.4 nCPM)
- ADGRA1 (adhesion G protein-coupled receptor A1): (cell type enhanced, 27.1 nCPM)
- ADGRF1: (cell type enhanced, 696.2 nCPM)
- ADGRF5: (cell type enhanced, 1673.4 nCPM)
- ADGRG2: (cell type enhanced, 887.7 nCPM)
- ADGRL1: (cell type enhanced, 28.3 nCPM)
- ADHFE1: (group enriched, 41.6 nCPM)
- ADIPOR2: (cell type enhanced, 267.4 nCPM)
- ADM2: (cell type enhanced, 19.9 nCPM)
- ADORA1: (cell type enhanced, 30.8 nCPM)
- ADRA2A: (cell type enhanced, 75.3 nCPM)
- ADTRP: (cell type enhanced, 208.6 nCPM)
- AFAP1L2: (cell type enhanced, 135.6 nCPM)
- AFF1: (cell type enhanced, 1628.5 nCPM)
- AGAP4 (ArfGAP with GTPase domain, ankyrin repeat and PH domain 4): (cell type enhanced, 43.1 nCPM)
- AGAP5: (group enriched, 13.6 nCPM)
- AGAP6: (group enriched, 37.3 nCPM)
- AGAP9: (cell type enhanced, 45.8 nCPM)
- AGPAT1: (cell type enhanced, 11.3 nCPM)
- AGRN: (group enriched, 83.1 nCPM)
- AGT: (group enriched, 1049.7 nCPM)
- AKR1C2: (cell type enhanced, 704.0 nCPM)
- AKT3 (AKT serine/threonine kinase 3): (group enriched, 521.8 nCPM)
- AL354822.1: (cell type enhanced, 7.7 nCPM)
- ALDH1A3: (cell type enhanced, 670.9 nCPM)
- ALDH1B1 (aldehyde dehydrogenase 1 family member B1): (cell type enhanced, 93.1 nCPM)
- ALDH8A1: (cell type enhanced, 46.7 nCPM)
- ALKAL1: (cell type enhanced, 15.7 nCPM)
- ALKAL2: (cell type enhanced, 212.1 nCPM)
- ALKBH6: (group enriched, 4.4 nCPM)
- ANAPC10: (cell type enhanced, 78.7 nCPM)
- ANK3: (cell type enhanced, 2941.0 nCPM)
- ANKRD45: (cell type enhanced, 12.9 nCPM)
- ANO1: (cell type enhanced, 362.8 nCPM)
- ANXA13: (cell type enhanced, 160.6 nCPM)
- ANXA4: (cell type enhanced, 3206.1 nCPM)
- AP2A2: (cell type enhanced, 198.8 nCPM)
- APCDD1L: (cell type enhanced, 72.5 nCPM)
- AQP1: (cell type enhanced, 372.7 nCPM)
- AQP2: (cell type enriched, 1012.5 nCPM)
- AQP6: (group enriched, 274.8 nCPM)
- ARHGAP11B: (group enriched, 9.6 nCPM)
- ARHGAP17: (cell type enhanced, 94.5 nCPM)
- ARHGAP18: (cell type enhanced, 1215.8 nCPM)
- ARHGAP27 (Rho GTPase activating protein 27): (cell type enhanced, 21.9 nCPM)
- ARHGEF28: (cell type enhanced, 571.9 nCPM)
- ARHGEF5: (cell type enhanced, 15.1 nCPM)
- ARL15: (cell type enhanced, 3279.9 nCPM)
- ARL17A: (cell type enhanced, 41.8 nCPM)
- ARL17B (ARF like GTPase 17B): (group enriched, 136.4 nCPM)
- ARL6IP1: (cell type enhanced, 261.2 nCPM)
- ARMCX5: (group enriched, 5.4 nCPM)
- ARRDC1: (cell type enhanced, 59.1 nCPM)
- ARRDC2: (cell type enhanced, 107.3 nCPM)
- ARSJ: (cell type enhanced, 165.8 nCPM)
- ARSL: (cell type enhanced, 110.3 nCPM)
- ASAP2: (cell type enhanced, 617.6 nCPM)
- ASAP3: (group enriched, 51.1 nCPM)
- ASF1B: (cell type enhanced, 2.6 nCPM)
- ASNS: (cell type enhanced, 11.9 nCPM)
- ASRGL1: (cell type enhanced, 668.0 nCPM)
- ATAD3C: (cell type enhanced, 32.7 nCPM)
- ATAT1: (cell type enhanced, 20.1 nCPM)
- ATF6B: (cell type enhanced, 34.2 nCPM)
- ATP1A1: (cell type enhanced, 1630.3 nCPM)
- ATP6V0A4 (ATPase H+ transporting V0 subunit a4): (cell type enhanced, 1092.1 nCPM)
- ATP6V0D2: (cell type enhanced, 1373.2 nCPM)
- ATP6V1B1: (group enriched, 87.7 nCPM)
- ATP6V1C2: (cell type enhanced, 744.6 nCPM)
- ATP6V1G3: (cell type enhanced, 125.4 nCPM)
- AVPR2: (group enriched, 15.2 nCPM)
- B3GALNT2: (cell type enhanced, 61.7 nCPM)
- B3GALT4: (group enriched, 11.2 nCPM)
- B4GALNT2: (cell type enhanced, 50.5 nCPM)
- BAG3: (cell type enhanced, 591.8 nCPM)
- BCAP29 (B cell receptor associated protein 29): (cell type enhanced, 83.8 nCPM)
- BCAR1: (cell type enhanced, 41.4 nCPM)
- BDH1: (cell type enhanced, 52.1 nCPM)
- BDP1: (cell type enhanced, 219.5 nCPM)
- BEX2 (brain expressed X-linked 2): (cell type enhanced, 320.2 nCPM)
- BEX5: (cell type enhanced, 129.5 nCPM)
- BFAR: (cell type enhanced, 30.9 nCPM)
- BHMT2: (cell type enhanced, 162.6 nCPM)
- BICC1: (cell type enhanced, 2040.2 nCPM)
- BIRC7: (cell type enhanced, 55.6 nCPM)
- BMP3: (cell type enhanced, 37.8 nCPM)
- BMPR1B: (cell type enhanced, 886.0 nCPM)
- BORCS5: (group enriched, 43.2 nCPM)
- BORCS8-MEF2B: (group enriched, 7.6 nCPM)
- BSND: (cell type enhanced, 20.7 nCPM)
- BTBD7: (group enriched, 268.8 nCPM)
- C19orf81: (cell type enhanced, 72.9 nCPM)
- C1GALT1C1: (group enriched, 9.5 nCPM)
- C1RL: (cell type enhanced, 41.7 nCPM)
- C2: (cell type enhanced, 10.0 nCPM)
- C6: (cell type enhanced, 334.6 nCPM)
- C6orf141: (cell type enhanced, 88.3 nCPM)
- C6orf47: (group enriched, 3.8 nCPM)
- CA12: (cell type enhanced, 2247.5 nCPM)
- CA8: (cell type enhanced, 840.3 nCPM)
- CACFD1: (group enriched, 9.4 nCPM)
- CADPS2: (cell type enhanced, 2383.0 nCPM)
- CALB1: (cell type enhanced, 442.0 nCPM)
- CALCA: (group enriched, 48.5 nCPM)
- CALCB (calcitonin related polypeptide beta): (cell type enhanced, 68.3 nCPM)
- CALCR: (group enriched, 184.4 nCPM)
- CALML4: (cell type enhanced, 11.5 nCPM)
- CAMK2N1: (cell type enhanced, 470.4 nCPM)
- CASP8AP2: (cell type enhanced, 43.9 nCPM)
- CATSPERB: (group enriched, 88.4 nCPM)
- CBY3: (group enriched, 3.1 nCPM)
- CC2D1A: (cell type enhanced, 28.6 nCPM)
- CCDC146: (cell type enhanced, 594.5 nCPM)
- CCDC178: (cell type enhanced, 466.0 nCPM)
- CCDC180: (group enriched, 21.1 nCPM)
- CCDC198: (group enriched, 319.1 nCPM)
- CCDC71L: (group enriched, 4.3 nCPM)
- CCL2: (cell type enhanced, 2177.0 nCPM)
- CCL7: (cell type enhanced, 15.3 nCPM)
- CCN2: (cell type enhanced, 628.1 nCPM)
- CCND1: (cell type enhanced, 585.6 nCPM)
- CCNI2: (cell type enhanced, 20.9 nCPM)
- CCPG1: (cell type enhanced, 168.4 nCPM)
- CCR6: (cell type enhanced, 2.4 nCPM)
- CD22: (cell type enhanced, 99.6 nCPM)
- CDC42EP2: (group enriched, 6.8 nCPM)
- CDH16: (cell type enhanced, 200.3 nCPM)
- CDK3: (group enriched, 8.0 nCPM)
- CDKL1: (cell type enhanced, 234.7 nCPM)
- CDKL3: (cell type enhanced, 35.4 nCPM)
- CDKN2C: (cell type enhanced, 138.0 nCPM)
- CDR2: (group enriched, 217.3 nCPM)
- CDSN: (cell type enhanced, 1.3 nCPM)
- CENATAC: (cell type enhanced, 85.2 nCPM)
- CEP43: (cell type enhanced, 79.5 nCPM)
- CEP63: (cell type enhanced, 44.0 nCPM)
- CFTR: (group enriched, 3336.0 nCPM)
- CGNL1: (cell type enhanced, 655.1 nCPM)
- CHAD: (cell type enhanced, 15.3 nCPM)
- CHD1L: (cell type enhanced, 54.4 nCPM)
- CHRFAM7A: (group enriched, 5.3 nCPM)
- CHRNA2: (group enriched, 19.6 nCPM)
- CHRNA4: (cell type enhanced, 24.5 nCPM)
- CHRNB1 (cholinergic receptor nicotinic beta 1 subunit): (cell type enhanced, 3.2 nCPM)
- CHST4: (cell type enriched, 268.5 nCPM)
- CHTF8: (cell type enhanced, 24.7 nCPM)
- CITED4: (cell type enhanced, 461.9 nCPM)
- CLCF1: (cell type enhanced, 56.9 nCPM)
- CLCNKA: (cell type enhanced, 123.9 nCPM)
- CLCNKB: (group enriched, 167.4 nCPM)
- CLDN10: (cell type enhanced, 479.6 nCPM)
- CLDN12: (cell type enhanced, 28.4 nCPM)
- CLDN2: (cell type enriched, 351.7 nCPM)
- CLDN23: (cell type enhanced, 1.2 nCPM)
- CLDN8 (claudin 8): (cell type enhanced, 102.9 nCPM)
- CLDN9 (claudin 9): (cell type enhanced, 31.2 nCPM)
- CLEC11A: (cell type enhanced, 397.4 nCPM)
- CLK2: (cell type enhanced, 17.5 nCPM)
- CLNK: (cell type enhanced, 2616.1 nCPM)
- CLRN3: (cell type enhanced, 62.0 nCPM)
- CLU: (cell type enhanced, 6925.0 nCPM)
- CLYBL: (cell type enhanced, 325.8 nCPM)
- CNKSR3: (group enriched, 281.9 nCPM)
- CNTNAP4: (cell type enhanced, 1.9 nCPM)
- CNTNAP5: (group enriched, 294.9 nCPM)
- COBLL1: (cell type enhanced, 3322.1 nCPM)
- COG5: (group enriched, 345.9 nCPM)
- COLEC10: (cell type enhanced, 29.5 nCPM)
- COQ8A: (group enriched, 31.5 nCPM)
- COX15: (group enriched, 26.2 nCPM)
- CPA4: (group enriched, 382.0 nCPM)
- CPAMD8: (cell type enhanced, 120.7 nCPM)
- CPNE6: (cell type enhanced, 37.5 nCPM)
- CR1L: (cell type enhanced, 60.5 nCPM)
- CREB5 (cAMP responsive element binding protein 5): (cell type enhanced, 1172.1 nCPM)
- CRELD1: (group enriched, 21.4 nCPM)
- CRK: (cell type enhanced, 66.5 nCPM)
- CRLS1: (cell type enhanced, 47.0 nCPM)
- CRYAB: (cell type enhanced, 3658.9 nCPM)
- CST3: (cell type enhanced, 7351.5 nCPM)
- CTAGE1: (group enriched, 2.7 nCPM)
- CTIF: (cell type enhanced, 76.3 nCPM)
- CTSH: (cell type enhanced, 765.6 nCPM)
- CTSO: (group enriched, 14.0 nCPM)
- CTTN: (cell type enhanced, 134.9 nCPM)
- CTXND1: (cell type enhanced, 62.1 nCPM)
- CWH43: (cell type enhanced, 73.5 nCPM)
- CXCL1: (cell type enhanced, 1126.8 nCPM)
- CXCL14: (cell type enhanced, 2855.6 nCPM)
- CXCL2: (cell type enhanced, 3570.9 nCPM)
- CXCL6: (cell type enhanced, 329.3 nCPM)
- CXCL9: (group enriched, 29.5 nCPM)
- CYFIP2: (cell type enhanced, 363.8 nCPM)
- CYP3A7 (cytochrome P450 family 3 subfamily A member 7): (cell type enriched, 5.9 nCPM)
- CYP3A7-CYP3A51P: (group enriched, 12.5 nCPM)
- CYS1: (group enriched, 185.6 nCPM)
- DAB2: (cell type enhanced, 453.0 nCPM)
- DCAF12L2: (group enriched, 14.9 nCPM)
- DCAF15: (cell type enhanced, 11.2 nCPM)
- DCAF7: (cell type enhanced, 82.6 nCPM)
- DCDC2: (cell type enhanced, 1441.3 nCPM)
- DCP1B: (cell type enhanced, 41.7 nCPM)
- DDR1: (group enriched, 51.8 nCPM)
- DDTL: (cell type enhanced, 1.4 nCPM)
- DDX51: (group enriched, 10.8 nCPM)
- DEFB1: (cell type enhanced, 1195.2 nCPM)
- DENND11: (cell type enhanced, 34.4 nCPM)
- DET1: (cell type enhanced, 29.1 nCPM)
- DHFR: (group enriched, 455.3 nCPM)
- DHRS11: (cell type enhanced, 8.4 nCPM)
- DIP2C (DIP2 acetate--CoA ligase C (putative)): (cell type enhanced, 796.5 nCPM)
- DLG5: (cell type enhanced, 107.9 nCPM)
- DLL1: (cell type enhanced, 47.7 nCPM)
- DMRT2: (group enriched, 192.7 nCPM)
- DNAAF4: (cell type enhanced, 71.9 nCPM)
- DNAJA3: (cell type enhanced, 29.8 nCPM)
- DNAJB1 (DnaJ heat shock protein family (Hsp40) member B1): (cell type enhanced, 2411.4 nCPM)
- DNAJC22 (DnaJ heat shock protein family (Hsp40) member C22): (cell type enhanced, 57.9 nCPM)
- DNAJC28: (cell type enhanced, 3.6 nCPM)
- DOC2B: (cell type enhanced, 58.2 nCPM)
- DPY19L2: (cell type enhanced, 455.5 nCPM)
- DSCAML1: (cell type enhanced, 536.1 nCPM)
- DUOX2: (group enriched, 383.1 nCPM)
- DUOXA2: (cell type enhanced, 248.8 nCPM)
- DUS4L (dihydrouridine synthase 4 like): (cell type enhanced, 10.5 nCPM)
- DUSP16: (cell type enhanced, 81.8 nCPM)
- DUSP8: (cell type enhanced, 7.8 nCPM)
- DYRK1B: (cell type enhanced, 7.1 nCPM)
- EDAR (ectodysplasin A receptor): (cell type enhanced, 22.3 nCPM)
- EDARADD (EDAR associated via death domain): (cell type enhanced, 125.4 nCPM)
- EDN1: (cell type enhanced, 256.3 nCPM)
- EEF2K: (cell type enhanced, 50.0 nCPM)
- EEFSEC: (cell type enhanced, 66.2 nCPM)
- EFHD1: (cell type enhanced, 281.7 nCPM)
- EGLN1 (egl-9 family hypoxia inducible factor 1): (cell type enhanced, 168.2 nCPM)
- EIF4E3: (cell type enhanced, 29.3 nCPM)
- EIF4EBP3 (eukaryotic translation initiation factor 4E binding protein 3): (cell type enhanced, 36.1 nCPM)
- ELP3: (cell type enhanced, 299.4 nCPM)
- EMILIN3: (cell type enhanced, 44.1 nCPM)
- EMX1: (group enriched, 257.1 nCPM)
- EMX2: (cell type enhanced, 477.4 nCPM)
- EN2: (cell type enhanced, 23.7 nCPM)
- ENAM (enamelin): (cell type enhanced, 12.8 nCPM)
- ENC1: (cell type enhanced, 147.0 nCPM)
- ENPP4: (cell type enhanced, 154.0 nCPM)
- ENSG00000173366: (cell type enhanced, 2.0 nCPM)
- ENSG00000250349: (group enriched, 55.5 nCPM)
- ENSG00000250424: (cell type enhanced, 2.9 nCPM)
- ENSG00000251357: (cell type enhanced, 4.5 nCPM)
- ENSG00000254692: (group enriched, 15.0 nCPM)
- ENSG00000258881: (cell type enhanced, 113.1 nCPM)
- ENSG00000259066: (group enriched, 4.5 nCPM)
- ENSG00000259371: (group enriched, 2.2 nCPM)
- ENSG00000268083: (cell type enhanced, 1.3 nCPM)
- ENSG00000269547: (cell type enhanced, 3.5 nCPM)
- ENSG00000273155: (cell type enhanced, 2.0 nCPM)
- ENSG00000281039: (cell type enhanced, 41.9 nCPM)
- ENSG00000283149: (cell type enhanced, 6.9 nCPM)
- ENSG00000283809: (cell type enhanced, 2.1 nCPM)
- ENSG00000285085: (cell type enhanced, 2.4 nCPM)
- ENSG00000285330: (group enriched, 8.8 nCPM)
- ENTREP2: (group enriched, 113.3 nCPM)
- ENTREP3: (group enriched, 6.1 nCPM)
- EPB41L1: (cell type enhanced, 373.6 nCPM)
- EPHA1: (cell type enhanced, 5.0 nCPM)
- EPHA7: (cell type enhanced, 231.9 nCPM)
- EPS8: (cell type enhanced, 1398.5 nCPM)
- ERICH5: (group enriched, 108.7 nCPM)
- ESM1: (cell type enhanced, 16.4 nCPM)
- ESR1: (cell type enhanced, 946.8 nCPM)
- ESRRG: (cell type enhanced, 4138.3 nCPM)
- EVPLL: (group enriched, 6.7 nCPM)
- EXOSC4: (cell type enhanced, 2.9 nCPM)
- EXOSC7: (cell type enhanced, 180.7 nCPM)
- EYA2: (cell type enhanced, 806.3 nCPM)
- EYA3: (cell type enhanced, 493.8 nCPM)
- EYA4: (cell type enhanced, 717.4 nCPM)
- FAM110B: (cell type enhanced, 373.9 nCPM)
- FAM13C: (cell type enhanced, 268.9 nCPM)
- FAM171A1: (cell type enhanced, 444.8 nCPM)
- FAM184B: (cell type enhanced, 174.4 nCPM)
- FAM20A: (cell type enhanced, 318.1 nCPM)
- FAM20C (FAM20C golgi associated secretory pathway kinase): (group enriched, 140.2 nCPM)
- FAM220A: (group enriched, 5.1 nCPM)
- FAM24B: (cell type enhanced, 26.8 nCPM)
- FAM50B: (group enriched, 2.0 nCPM)
- FAM81A: (cell type enhanced, 160.1 nCPM)
- FAM86B1: (cell type enhanced, 2.5 nCPM)
- FAN1: (group enriched, 45.5 nCPM)
- FBN3: (cell type enhanced, 85.5 nCPM)
- FBXO17: (cell type enhanced, 96.3 nCPM)
- FGF19: (group enriched, 17.5 nCPM)
- FGF21: (group enriched, 2.0 nCPM)
- FGF8: (cell type enhanced, 1.3 nCPM)
- FGF9: (cell type enhanced, 129.5 nCPM)
- FGFBP1: (cell type enhanced, 571.8 nCPM)
- FGFR2: (group enriched, 631.0 nCPM)
- FGFR4: (cell type enhanced, 96.0 nCPM)
- FHOD3: (cell type enhanced, 979.2 nCPM)
- FITM1: (cell type enhanced, 1.1 nCPM)
- FKBPL (FKBP prolyl isomerase like): (cell type enhanced, 1.2 nCPM)
- FLRT2: (cell type enhanced, 737.9 nCPM)
- FMO4: (cell type enhanced, 74.0 nCPM)
- FOXC1: (cell type enhanced, 204.7 nCPM)
- FOXD4L1: (cell type enhanced, 2.0 nCPM)
- FOXI1: (group enriched, 129.0 nCPM)
- FOXP1: (cell type enhanced, 1997.8 nCPM)
- FOXQ1: (cell type enhanced, 144.5 nCPM)
- FRAS1: (cell type enhanced, 1337.7 nCPM)
- FREM1: (cell type enhanced, 515.6 nCPM)
- FREM2: (cell type enhanced, 147.2 nCPM)
- FRK: (group enriched, 265.9 nCPM)
- FRMD7: (cell type enhanced, 6.6 nCPM)
- FSTL4 (follistatin like 4): (cell type enhanced, 331.5 nCPM)
- FTCD: (group enriched, 140.8 nCPM)
- FUT2: (cell type enhanced, 257.1 nCPM)
- FXYD2: (cell type enriched, 1856.7 nCPM)
- FXYD4: (group enriched, 521.2 nCPM)
- FYB2: (cell type enhanced, 794.9 nCPM)
- FZD1: (cell type enhanced, 52.4 nCPM)
- GABRP: (cell type enhanced, 316.6 nCPM)
- GAL3ST3: (cell type enhanced, 6.3 nCPM)
- GALNT17: (cell type enhanced, 1060.3 nCPM)
- GAMT: (group enriched, 486.9 nCPM)
- GATA3: (cell type enhanced, 458.5 nCPM)
- GC: (cell type enhanced, 1567.9 nCPM)
- GCGR: (group enriched, 38.6 nCPM)
- GCNT2 (glucosaminyl (N-acetyl) transferase 2 (I blood group)): (group enriched, 196.6 nCPM)
- GCNT3: (cell type enhanced, 127.4 nCPM)
- GCSAM: (cell type enhanced, 3.3 nCPM)
- GCSH: (cell type enhanced, 11.6 nCPM)
- GGACT: (cell type enhanced, 33.9 nCPM)
- GJB1: (cell type enhanced, 111.9 nCPM)
- GLDC: (cell type enhanced, 253.3 nCPM)
- GLIS2: (cell type enhanced, 28.4 nCPM)
- GLIS3: (cell type enhanced, 1923.3 nCPM)
- GLS2 (glutaminase 2): (group enriched, 7.7 nCPM)
- GLUD2: (cell type enhanced, 2.0 nCPM)
- GLYAT: (cell type enhanced, 142.1 nCPM)
- GMNC: (cell type enhanced, 28.5 nCPM)
- GOLGA6L4: (group enriched, 10.3 nCPM)
- GOLGA6L9: (cell type enhanced, 8.2 nCPM)
- GOLGA8M: (cell type enhanced, 6.1 nCPM)
- GOLGA8N (golgin A8 family member N): (cell type enhanced, 13.0 nCPM)
- GP6: (group enriched, 9.7 nCPM)
- GPAT3 (glycerol-3-phosphate acyltransferase 3): (cell type enhanced, 731.3 nCPM)
- GPR12: (cell type enhanced, 20.6 nCPM)
- GPRASP1: (cell type enhanced, 21.5 nCPM)
- GPRASP3: (group enriched, 16.6 nCPM)
- GPX2: (cell type enhanced, 2781.9 nCPM)
- GRB14: (cell type enhanced, 564.6 nCPM)
- GREM1: (group enriched, 49.3 nCPM)
- GRIP1: (cell type enhanced, 3017.4 nCPM)
- GRIP2: (group enriched, 60.5 nCPM)
- GSTA2: (cell type enhanced, 174.4 nCPM)
- GSTT2B: (cell type enhanced, 5.6 nCPM)
- GTF2H2: (cell type enhanced, 35.1 nCPM)
- GTF2H2C: (cell type enhanced, 59.7 nCPM)
- GTF2IRD2: (group enriched, 55.0 nCPM)
- HABP2: (group enriched, 119.7 nCPM)
- HCAR1 (hydroxycarboxylic acid receptor 1): (cell type enhanced, 11.9 nCPM)
- HCN3 (hyperpolarization activated cyclic nucleotide gated potassium channel 3): (cell type enhanced, 4.9 nCPM)
- HDAC8: (group enriched, 261.3 nCPM)
- HERC2: (cell type enhanced, 218.3 nCPM)
- HERC3: (group enriched, 90.6 nCPM)
- HES4: (cell type enhanced, 415.6 nCPM)
- HHAT: (group enriched, 68.5 nCPM)
- HHEX: (cell type enhanced, 158.1 nCPM)
- HIGD1C: (group enriched, 3.6 nCPM)
- HLA-DOA (major histocompatibility complex, class II, DO alpha): (cell type enhanced, 3.9 nCPM)
- HNF1B: (group enriched, 225.0 nCPM)
- HNRNPA1L2: (cell type enhanced, 2.9 nCPM)
- HOXA2: (cell type enhanced, 15.6 nCPM)
- HOXA3: (cell type enhanced, 65.2 nCPM)
- HOXA5: (cell type enhanced, 2.5 nCPM)
- HOXA7: (cell type enhanced, 80.5 nCPM)
- HOXB2 (homeobox B2): (cell type enhanced, 132.5 nCPM)
- HOXB3: (cell type enhanced, 354.9 nCPM)
- HOXB4 (homeobox B4): (cell type enhanced, 1.2 nCPM)
- HOXB7: (cell type enhanced, 157.2 nCPM)
- HOXB8 (homeobox B8): (group enriched, 7.1 nCPM)
- HOXB9: (cell type enhanced, 9.3 nCPM)
- HOXC8: (cell type enhanced, 2.0 nCPM)
- HOXD1: (cell type enhanced, 59.1 nCPM)
- HOXD10: (cell type enhanced, 124.3 nCPM)
- HOXD3: (cell type enhanced, 151.3 nCPM)
- HOXD9 (homeobox D9): (cell type enhanced, 47.4 nCPM)
- HPN: (cell type enhanced, 233.9 nCPM)
- HRK: (cell type enhanced, 42.3 nCPM)
- HS3ST5: (cell type enhanced, 341.7 nCPM)
- HS6ST1: (cell type enhanced, 242.1 nCPM)
- HS6ST3: (cell type enhanced, 758.3 nCPM)
- HSD11B2: (cell type enhanced, 723.2 nCPM)
- HSD17B14: (cell type enhanced, 149.0 nCPM)
- HSD17B2: (cell type enhanced, 262.7 nCPM)
- HSF1: (cell type enhanced, 46.5 nCPM)
- HSPE1: (cell type enhanced, 1324.7 nCPM)
- HSPH1: (cell type enhanced, 2047.4 nCPM)
- HTR1D: (cell type enhanced, 4.0 nCPM)
- HTR3B: (cell type enhanced, 10.4 nCPM)
- HUNK (hormonally up-regulated Neu-associated kinase): (cell type enhanced, 233.0 nCPM)
- HYAL4: (cell type enhanced, 49.3 nCPM)
- IBTK: (group enriched, 113.1 nCPM)
- IFITM1: (cell type enhanced, 358.1 nCPM)
- IFNE: (group enriched, 2.1 nCPM)
- IFRD1: (cell type enhanced, 77.4 nCPM)
- IHH: (cell type enhanced, 37.0 nCPM)
- IL11RA: (cell type enhanced, 11.4 nCPM)
- IL17C: (cell type enhanced, 4.0 nCPM)
- IL17RC: (group enriched, 12.0 nCPM)
- IL18: (cell type enhanced, 638.3 nCPM)
- IL19: (cell type enhanced, 45.1 nCPM)
- IL1RAPL2: (cell type enhanced, 492.7 nCPM)
- INO80D: (group enriched, 138.6 nCPM)
- INPP5J: (cell type enhanced, 58.8 nCPM)
- INSRR: (cell type enhanced, 37.0 nCPM)
- INSYN1: (cell type enhanced, 12.0 nCPM)
- INTS3: (group enriched, 50.6 nCPM)
- IPCEF1: (group enriched, 345.5 nCPM)
- IPO4: (cell type enhanced, 1.5 nCPM)
- IQANK1: (group enriched, 34.5 nCPM)
- IQUB: (cell type enhanced, 98.1 nCPM)
- IRF6: (group enriched, 25.7 nCPM)
- ITCH: (group enriched, 219.6 nCPM)
- ITGA6: (cell type enhanced, 1667.9 nCPM)
- ITGB6: (cell type enhanced, 345.5 nCPM)
- ITPK1: (group enriched, 183.9 nCPM)
- JADE1 (jade family PHD finger 1): (cell type enhanced, 426.4 nCPM)
- JCAD: (cell type enhanced, 88.4 nCPM)
- KANSL1: (group enriched, 519.6 nCPM)
- KAT6B: (group enriched, 224.8 nCPM)
- KAZN: (cell type enhanced, 2199.9 nCPM)
- KBTBD12: (cell type enhanced, 165.3 nCPM)
- KBTBD4: (group enriched, 4.6 nCPM)
- KCNC3: (cell type enhanced, 55.2 nCPM)
- KCNC4: (cell type enhanced, 94.6 nCPM)
- KCNIP4: (group enriched, 4135.5 nCPM)
- KCNJ1 (potassium inwardly rectifying channel subfamily J member 1): (group enriched, 191.8 nCPM)
- KCNJ16: (group enriched, 765.3 nCPM)
- KCNJ3: (cell type enhanced, 337.7 nCPM)
- KCNK13: (cell type enhanced, 127.9 nCPM)
- KCNK15: (group enriched, 133.2 nCPM)
- KCNK3: (cell type enhanced, 92.7 nCPM)
- KCNK5: (cell type enhanced, 220.8 nCPM)
- KCNS1: (cell type enhanced, 6.7 nCPM)
- KCP: (cell type enhanced, 149.0 nCPM)
- KCTD11: (cell type enhanced, 1.4 nCPM)
- KIF12: (cell type enhanced, 115.3 nCPM)
- KIF26B: (cell type enhanced, 477.6 nCPM)
- KIT: (cell type enhanced, 569.2 nCPM)
- KITLG: (cell type enhanced, 521.1 nCPM)
- KL: (cell type enhanced, 99.5 nCPM)
- KLF13: (cell type enhanced, 66.6 nCPM)
- KLHDC7A (kelch domain containing 7A): (cell type enhanced, 8.5 nCPM)
- KLHDC7B: (cell type enhanced, 6.0 nCPM)
- KLHL13: (cell type enhanced, 380.8 nCPM)
- KLHL14: (cell type enhanced, 74.7 nCPM)
- KLHL8: (cell type enhanced, 310.2 nCPM)
- KLK15: (cell type enhanced, 14.2 nCPM)
- KLK4: (group enriched, 214.0 nCPM)
- KLK5: (cell type enhanced, 69.2 nCPM)
- KLK6: (group enriched, 411.2 nCPM)
- KLK7: (group enriched, 306.6 nCPM)
- KLKB1: (group enriched, 32.6 nCPM)
- KLRG2 (killer cell lectin like receptor G2): (cell type enhanced, 35.4 nCPM)
- KRIT1: (group enriched, 106.9 nCPM)
- KRT80: (cell type enhanced, 86.8 nCPM)
- KSR2 (kinase suppressor of ras 2): (cell type enhanced, 737.2 nCPM)
- KYAT1: (group enriched, 29.8 nCPM)
- L1CAM: (cell type enhanced, 41.0 nCPM)
- L3MBTL1: (group enriched, 24.0 nCPM)
- LAMB1: (cell type enhanced, 656.5 nCPM)
- LAT: (cell type enhanced, 7.7 nCPM)
- LEF1: (cell type enhanced, 255.8 nCPM)
- LEFTY1: (cell type enhanced, 178.8 nCPM)
- LENG8: (cell type enhanced, 106.0 nCPM)
- LGALS2: (cell type enhanced, 577.7 nCPM)
- LGR4: (cell type enhanced, 992.3 nCPM)
- LHFPL7: (cell type enhanced, 9.8 nCPM)
- LHX1: (group enriched, 196.8 nCPM)
- LIN7A: (cell type enhanced, 253.2 nCPM)
- LINC02210-CRHR1: (group enriched, 24.4 nCPM)
- LIPC: (cell type enhanced, 76.9 nCPM)
- LIX1: (cell type enhanced, 53.1 nCPM)
- LRCH4 (leucine rich repeats and calponin homology domain containing 4): (cell type enhanced, 18.2 nCPM)
- LRP11: (cell type enhanced, 49.6 nCPM)
- LRP6: (group enriched, 126.9 nCPM)
- LRRC26: (cell type enhanced, 159.2 nCPM)
- LRRC37A2: (cell type enhanced, 38.0 nCPM)
- LRRC37A3 (leucine rich repeat containing 37 member A3): (cell type enhanced, 184.7 nCPM)
- LRRC57: (cell type enhanced, 8.8 nCPM)
- LRRC61: (cell type enhanced, 14.0 nCPM)
- LRRN2 (leucine rich repeat neuronal 2): (cell type enhanced, 89.8 nCPM)
- LRRTM1: (cell type enhanced, 23.8 nCPM)
- LSM14A: (cell type enhanced, 197.6 nCPM)
- LTB4R: (cell type enhanced, 4.9 nCPM)
- LTK (leukocyte receptor tyrosine kinase): (cell type enhanced, 23.0 nCPM)
- LURAP1L: (cell type enhanced, 337.2 nCPM)
- MAB21L2: (cell type enhanced, 21.2 nCPM)
- MAD1L1: (cell type enhanced, 72.5 nCPM)
- MAGI1 (membrane associated guanylate kinase, WW and PDZ domain containing 1): (cell type enhanced, 8162.6 nCPM)
- MAGI3: (cell type enhanced, 1059.8 nCPM)
- MAML1: (cell type enhanced, 31.5 nCPM)
- MANSC1: (cell type enhanced, 18.4 nCPM)
- MAP3K21: (cell type enhanced, 244.5 nCPM)
- MARCOL: (cell type enhanced, 6.4 nCPM)
